Disorders of diaphragm
Homo sapiens, Enrichr library PheWeb 2019

Set type: genes mapped to variants associated with a trait
Resource: http://pheweb.sph.umich.edu/

Genes (16):
GFRA2, CDK14, FAT3, SLC10A2, MEF2C, CUX1, ATF7IP2, SYT16, C12orf71, TLL1, DLG1, EPHA3, IL1RAP, PPFIBP2, CREB3L2, MCTP1
